# transcription factor TFIIA complex

Organism: Xenopus laevis
Source: Gene Ontology annotations
Aspect: cellular component
Evidence codes: IEA electronic annotation

A component of the transcription machinery of RNA Polymerase II. In humans, TFIIA is a heterotrimer composed of an alpha (P35), beta (P19) and gamma subunits (P12).

Genes annotated directly: part of, IEA (5):
- gtf2a1l.L (general transcription factor IIA 1-like L homeolog)
- gtf2a1.L (general transcription factor IIA 1 L homeolog)
- gtf2a2.L (general transcription factor IIA 2 L homeolog)
- gtf2a1.S (general transcription factor IIA 1 S homeolog)
- gtf2a2.S (general transcription factor IIA 2 S homeolog)

Identifier: GO:0005672
Parent terms: is a RNA polymerase II transcription regulator complex; part of RNA polymerase II, holoenzyme
